# PMC5067504-srep35228-s2.xls-genes Down-Regulated In T2D-geneID

Organism: Homo sapiens
Source: Enrichr library Rummagene signatures
Set type: gene sets mined from supplementary tables of open-access papers
Resource: https://rummagene.com/

Labelled down (1146):
AAMP, ABCA2, ABCA3, ABCB8, ABCD1, ABCG1, ABHD16B, ABI3, ABTB1, ACAP1, ACAP3, ACD, ACSF3, ACVR2B, ADAM8, ADAMTS13, ADAMTS17, ADAMTSL2, ADAMTSL4, ADAP1, ADAT3, ADGRB2, ADGRF3, ADORA1, ADORA2A,
ADRM1, AEBP1, AGAP3, AGER, AGRN, AHDC1, AK1, AKAP17A, AKAP17BP, AKNA, AKT1S1, AKT2, ALDH1L1, ALG12, ALKBH4, ALOX15B, ALS2CL, AMDHD2, AMT, ANAPC2, ANKRD13D, ANKRD53, ANKS3, ANTKMT, AP5Z1,
APBA2, APOE, AQP3, ARFGAP1, ARFRP1, ARHGAP4, ARHGEF4, ARID5A, ARMH1, ARRDC1, ARSA, ARVCF, ASCL2, ASIC3, ASL, ASPNAT, ASTL, ATAD3A, ATAD3B, ATAD3C, ATF6B, ATG2A, ATOH8, ATP13A1, ATP13A2,
ATP1A3, ATP2A1, ATP6V0C, ATP6V0E2, ATP8A2, ATXN2L, ATXN7L2, AURKAIP1, AVPR2, AXIN1, AZIN2, B3GALT4, B3GALT6, B3GNT7, B4GALT7, BAD, BAHD1, BAIAP2L2, BAIAP3, BAX, BBLN, BCL3, BCL7C, BDH1, BEND5,
BHLHA15, BIK, BIN1, BLK, BMP8A, BMP8B, BORCS6, BRAT1, BRF1, BRICD5, C1QA, C4A, C4B, C4B_2, C8G, CA6, CABIN1, CACFD1, CACHD1, CACNA1C, CACNA1I, CACNA2D2, CACNG6, CAMK2B, CAMTA2,
CAND2, CAPN10, CAPN15, CARD11, CARD9, CASZ1, CATSPERG, CAV2, CBX4, CBX6, CBX7, CBX8, CCDC102A, CCDC107, CCDC120, CCDC154, CCDC157, CCDC183, CCDC28B, CCDC57, CCDC74A, CCDC74B, CCDC78, CCDC88B, CCR7,
CD19, CD247, CD99, CDC42BPG, CDC42EP1, CDH24, CDH4, CDHR2, CDHR5, CDK10, CDK5R1, CDKN2A, CEBPA, CEBPB, CEBPD, CEL, CELSR1, CENPB, CENPX, CEP131, CERS3, CFAP410, CGN, CHAD, CHCHD10,
CHCHD5, CHD5, CHPF, CHRNB2, CHRNE, CHRNG, CHST12, CHST13, CHST2, CHTF18, CIAO3, CIB2, CITED4, CLASRP, CLCN7, CLDN15, CLDN5, CLEC18A, CLEC18B, CLEC18C, CLIC3, CLTB, CMTM1, CNKSR1, COL11A2,
COL13A1, COL18A1, COL26A1, COL6A1, COL6A2, COL9A2, COLQ, COMT, COMTD1, CORO1A, CORO6, CORO7, COX7A1, CPA5, CPLANE2, CPTP, CRELD1, CRIP1, CROCC, CRTC2, CSTB, CTDP1, CTDSP1, CTSD, CUEDC2,
CXXC1, CYP2D6, CYP2D7, D2HGDH, DBH, DBN1, DBNDD2, DCDC2B, DCHS1, DDIT4, DDR1, DDRGK1, DECR2, DEF6, DENND6B, DERL3, DEXI, DGCR6, DGCR6L, DGKD, DGKQ, DHRS3, DHX34, DIPK1B, DISP2,
DLGAP3, DLK2, DNAJB2, DNAJC30, DNASE1L1, DNMT3A, DNMT3L, DNPH1, DOC2A, DOK2, DOK4, DOK7, DOT1L, DPM3, DPP7, DRC4, DRD4, DTX2, DUSP2, DUSP8, DVL1, DVL1P1, DVL2, DYNC2I2, EBF4,
EDAR, EDF1, EEF1A2, EEIG1, EFHB, EFHD2, EFNA1, EFNB1, EGFL7, EGFL8, EGR2, EHD1, EHMT2, EIF3C, EIF3CL, EIF4EBP3, EIF5A, EIF5AL1, ELF3, ELFN2, ELK1, ELMO3, ELOB, EMD, EMID1,
EMILIN1, EML3, ENDOG, ENG, ENKD1, ENTPD6, EPHA1, EPHA2, EPHB4, EPHB6, EPHX1, EPN2, ERCC2, ESPNL, ESRRA, ESS2, EVA1B, EXOC3L1, F7, FAAP20, FABP6, FAM110A, FAM156A, FAM156B, FAM167B,
FAM171A2, FAM174C, FAM193B, FAM234A, FAM3A, FAM43A, FAM53A, FAM53B, FAM78A, FASTK, FBLN2, FBRS, FBXL14, FBXL15, FBXL16, FBXL18, FBXL19, FBXL8, FBXO2, FBXO24, FBXO44, FBXW5, FBXW9, FGD3, FGFR4,
FHIP2B, FITM1, FLNA, FLT4, FLYWCH2, FOXK1, FOXP4, FPGS, FRS3, FSCN1, FUOM, FURIN, FUT7, GAK, GAL3ST1, GAL3ST4, GATA2, GATA6, GATAD2A, GBP4, GBP7, GCHFR, GET4, GFOD2, GGA1,
GGT1, GGT2P, GGT3P, GGT7, GGTLC1, GGTLC2, GGTLC3, GHRL, GIGYF1, GIT1, GJC2, GMEB2, GNB1L, GPA33, GPC1, GPC2, GPER1, GPR153, GPR25, GPR35, GPSM1, GRAMD4, GRAP, GRAPL, GRHL2,
GRID2IP, GRIN1, GRIN2C, GRIN3B, GRK6, GSTM1, GSTM2, GSTM4, GSTM5, GUCA1B, GUCY2D, GUK1, GZMB, GZMH, H1-10, H2AC20, H2AC21, H2AC25, H2BC26, HABP4, HAPLN3, HCFC1, HDAC10, HDAC7, HDDC3,
HELZ2, HES6, HIC2, HIRIP3, HMG20B, HMGA1, HNRNPA0, HOXB4, HPDL, HPS6, HRAS, HS3ST1, HS3ST3A1, HS6ST1, HSD17B8, HSPB1, HSPG2, HTR6, ICOSLG, ID3, IDUA, IER3, IER5L, IFRD2, IFT140,
IGFBP4, IGFBP7, IGSF8, IL17RC, IL2RB, IMPDH1, INF2, INO80B, INO80E, INPP5E, INTS1, IRF7, IRS1, ISG20, ITGA3, ITM2C, ITPKB, ITPR3, IZUMO4, JMJD7-PLA2G4B, JPH3, JUN, JUP, KAT2A, KATNB1,
KCNAB2, KCNAB3, KCNC3, KCNC4, KCNG1, KCNH2, KCNIP2, KCNQ1, KCNQ4, KCTD13, KCTD17, KDF1, KIF19, KIF21B, KIFC3, KIR2DL1, KIR2DL2, KIR2DL3, KIR2DL4, KIR2DL5A, KIR2DL5B, KIR2DP1, KIR2DS1, KIR2DS2, KIR2DS3,
KIR2DS4, KIR2DS5, KIR3DL1, KIR3DL2, KIR3DL3, KIR3DP1, KIR3DS1, KLC2, KLHDC4, KLHDC7B, KLHDC8B, KLHL17, KLHL25, KLHL29, KLHL34, KMT5C, KRABD3, KRI1, LAGE3, LAMA5, LAMC3, LAT, LCAT, LCN12, LDLRAP1,
LDOC1, LENG1, LENG8, LGALS9, LGALS9B, LGALS9C, LGI4, LGR6, LIMK1, LIMS2, LLGL1, LMAN1L, LMF2, LMNB2, LMNTD2, LMTK1, LRCH4, LRFN2, LRRC26, LRRC56, LRWD1, LSMEM2, LSP1, LTB, LTB4R2,
LTK, LYPLA2, LZTS2, LZTS3, MAD1L1, MAFF, MAFK, MAMDC4, MAP2K2, MAP2K7, MAP4K2, MAP7D1, MAPK11, MAPK12, MAPK15, MAPK7, MAPK8IP1, MAPK8IP3, MBLAC1, MCF2L, MCRIP2, MDGA1, MDK, MED15, MEF2D,
MEGF6, MEGF8, MELTF, MEMO1, MEN1, MEPCE, METRN, MEX3D, MFAP2, MFGE8, MGMT, MIB2, MICALL1, MID1IP1, MIF, MIGA2, MIIP, MLC1, MLST8, MMP11, MMP23B, MMP24, MNT, MOGS, MON1A,
MORN1, MOSPD3, MPG, MPP2, MPRIP, MPZ, MRPL2, MRPL23, MRPL28, MRPL38, MRPL41, MRPS2, MRPS26, MRPS34, MRTFA, MST1, MST1L, MTA1, MTLN, MUC20, MUC4, MVD, MXD3, MXD4, MXRA8,
MYBBP1A, MYBPH, MYH7B, MYO7B, MZB1, MZT2A, MZT2B, N4BP3, NAA10, NAA80, NCDN, NCKAP5L, NCOR2, NDOR1, NDUFA13, NDUFA3, NDUFS6, NECAB3, NEIL1, NELFA, NELFB, NEURL1, NEURL4, NFKBIL1, NHP2,
NHSL3, NINL, NLGN2, NLGN3, NLRP6, NME3, NME4, NMUR1, NNAT, NOC2L, NOG, NOS3, NOTCH1, NOTCH4, NOXA1, NPDC1, NPM3, NPTXR, NR4A1, NR4A2, NRCAM, NRN1L, NRSN2, NRXN2, NSMF,
NSUN5, NSUN5P2, NTHL1, NTMT1, NTN1, NTNG2, NTSR1, NUBP2, NUCB1, NUDT14, NUDT16L1, NUTM2A, NUTM2B, NUTM2D, NUTM2E, NUTM2F, NUTM2G, OBSCN, OBSL1, ODAD1, OGFR, OSBPL5, OSM, OXT, PACSIN1,
PALD1, PAM16, PANK4, PAQR6, PARD6A, PAX5, PAXX, PBXIP1, PCBP3, PCBP4, PCDH1, PCED1A, PCOLCE, PCSK1N, PCSK4, PDCD1, PDE9A, PDGFRB, PDLIM2, PEMT, PEX14, PFAS, PFKL, PGAP6, PGC,
PGGHG, PGLYRP2, PHF1, PHLDB3, PHOSPHO1, PHPT1, PICK1, PIDD1, PIGQ, PIK3IP1, PIK3R2, PIM3, PIP5KL1, PKD1, PKN1, PKN3, PLA2G4B, PLA2G6, PLCH2, PLD3, PLD4, PLEKHG2, PLEKHG5, PLEKHM2, PLK3,
PLLP, PLOD3, PLXNA1, PLXNA3, PLXNB1, PML, PNMA5, PNPLA2, PNPLA7, PODN, PODXL2, POLD2, POLM, POLR2L, POLR3H, PPAN, PPAN-P2RY11, PPARD, PPDPF, PPM1J, PPP1R35, PPP1R3F, PPP1R9B, PPP6R2, PRAP1,
PRCD, PRF1, PRICKLE3, PRKAR1B, PRKCZ, PRKRIP1, PRPF31, PRR14, PRR15, PRR22, PRR5, PRR7, PRRC2A, PRRT1, PRRT2, PRRT3, PRXL2B, PSD, PSMB10, PTGDS, PTGES2, PTK6, PTK7, PTPN23, PTPRCAP,
PTPRN2, PUS1, PUSL1, PWP2, PWWP2B, PYCR2, PYCR3, PYGM, RAB11FIP3, RAB24, RAB3A, RAB40C, RAB43, RABL6, RAI1, RALY, RAMP1, RANGAP1, RARA, RASD1, RASGRP2, RASSF7, RBFOX2, RBFOX3, RBM10,
REEP4, REEP6, RELB, RELL2, RENBP, REPIN1, RGS14, RHBDD3, RHOC, RHOT2, RNF157, RNF166, RNF220, RNF44, RNPEPL1, ROMO1, RPL13, RPL29, RPS10, RPS6KA4, RPS9, RPUSD1, RRBP1, RRP1, RRP7A,
RRP7BP, RRP9, RTKN, RTN4R, RUFY4, RUSF1, RXFP4, S100B, SACK1G, SACK1H, SAMD10, SAMD11, SARDH, SBF1, SCAMP4, SCAND1, SCARF2, SCT, SDF2L1, SDF4, SDK2, SELENOM, SELENOO, SEMA4C, SEMA6C,
SEMA7A, SEPTIN1, SERHL, SERHL2, SERINC2, SERPINF1, SERPINF2, SETD1A, SFI1, SFRP5, SGSM3, SH2B2, SH2D2A, SH3BP1, SH3BP5, SH3GLB2, SH3RF3, SH3TC1, SHANK1, SHISA8, SIK1, SIPA1L3, SKIC2, SLC12A7, SLC12A9,
SLC16A11, SLC17A9, SLC19A1, SLC1A7, SLC22A17, SLC25A22, SLC25A25, SLC26A1, SLC28A2, SLC43A2, SLC49A3, SLC4A2, SLC4A3, SLC5A10, SLC66A2, SLC67A1, SLC75A1, SLC7A4, SLC7A5, SLC9A3, SLX1A, SLX1B, SLX9, SMIM10, SMIM10L2A,
SMIM10L2B, SMO, SMPD3, SNAPC4, SNPH, SNRPB, SNRPN, SNTA1, SNURF, SNX21, SNX32, SOCS1, SORBS2, SORBS3, SORCS3, SOX12, SOX8, SPACDR, SPATA20, SPATA25, SPATA2L, SPATC1L, SPEG, SPI1, SPNS1,
SPOCK2, SPON2, SPOUT1, SREBF1, SRF, SRM, SRPK3, SRRT, SSNA1, ST3GAL2, ST6GALNAC4, ST6GALNAC6, STIMATE, STMN3, STOML1, STPG4, STUB1, STX1A, STX1B, SULT1A1, SULT1A2, SULT1A3, SULT1A4, SUN2, SURF2,
SURF6, SYMPK, SYNGAP1, SYNGR1, SYP, SYTL1, SZT2, TAB1, TAOK2, TAS1R1, TAS1R3, TBC1D10A, TBL3, TBX6, TCAP, TCEA2, TCEA3, TCF7, TECPR1, TEDC1, TEDC2, TELO2, TESK1, TET3, TEX264,
TFAP2E, TFAP4, TFCP2L1, TFEB, TFPT, THAP7, THRA, TIGD5, TK1, TLE1, TLNRD1, TMEM102, TMEM115, TMEM129, TMEM141, TMEM175, TMEM201, TMEM250, TMEM266, TMEM8B, TMEM9, TMUB1, TNFRSF13B, TNFRSF13C, TNFRSF14,
TNFRSF18, TNFRSF25, TNFRSF4, TNFSF12, TNFSF12-TNFSF13, TNFSF13, TNK2, TNNC1, TNNI2, TNNT3, TNRC18, TNXA, TNXB, TOM1, TOM1L2, TONSL, TOR2A, TOR4A, TP73, TPBG, TPM2, TPRN, TRABD, TRAF2, TRAF4,
TRAF7, TRAP1, TRAPPC14, TREX2, TRIM11, TRIM41, TRIM46, TRIM50, TRIM56, TRIP10, TRMT2A, TRPM2, TRPM5, TSHZ2, TSNAXIP1, TSPAN32, TSPAN4, TSPEAR, TSPO, TSR3, TSSC4, TTC16, TTC24, TTLL12, TTYH1,
TTYH3, TUBGCP6, TUT1, TWF2, TXNDC5, UBALD1, UBALD2, UCKL1, UCN, UFSP1, UNC5A, UNKL, UPK3A, UPK3B, USP20, VARS1, VARS2, VASN, VILL, VIPR2, VPS37D, VSTM4, WAS, WBP1, WDR13,
WDR24, WDR4, WDR81, WDR90, WFS1, XKRX, XYLT2, YDJC, YIF1A, ZAP70, ZBTB12, ZBTB17, ZBTB22, ZBTB46, ZBTB48, ZBTB7B, ZC3H12A, ZC3H18, ZC3H7B, ZDHHC1, ZDHHC12, ZDHHC19, ZDHHC8, ZFYVE28, ZGPAT,
ZMIZ2, ZMYND15, ZMYND19, ZNF205, ZNF219, ZNF282, ZNF335, ZNF358, ZNF362, ZNF467, ZNF48, ZNF512B, ZNF513, ZNF628, ZNF646, ZNF668, ZNF687, ZNF688, ZNF710, ZNF775, ZNF777

Study: PMC5067504
